MMV085203
Homo sapiens, DGIdb

Targets (13):
- PTBP1 (polypyrimidine tract binding protein 1): DTC
- ALDH1A1 (aldehyde dehydrogenase 1 family member A1): DTC
- MAPK1 (mitogen-activated protein kinase 1): DTC
- APAF1 (apoptotic peptidase activating factor 1): DTC
- MAPT (microtubule associated protein tau): DTC
- ATAD5 (ATPase family AAA domain containing 5): DTC
- USP1 (ubiquitin specific peptidase 1): DTC
- BAZ2B (bromodomain adjacent to zinc finger domain 2B): DTC
- IDH1 (isocitrate dehydrogenase (NADP(+)) 1): DTC
- GMNN (geminin DNA replication inhibitor): DTC
- HTT (huntingtin): DTC
- EHMT2 (euchromatic histone lysine methyltransferase 2): DTC
- KDM4A (lysine demethylase 4A): DTC
